# retinitis pigmentosa 47

Organism: Mus musculus
Source: Alliance of Genome Resources disease annotations
Evidence codes: IEA electronic annotation

A retinitis pigmentosa that has material basis in mutation in the SAG gene on chromosome 2q37.

Associated genes (1):
- Sag (S-antigen, retina and pineal gland (arrestin)): implicated via orthology, IEA based on SAG (Hsa)

Identifier: DOID:0110369
Synonyms: RP47
Parent terms: is a retinitis pigmentosa
